Organism: Homo sapiens
Source: Enrichr library Rummagene kinases
Set type: gene sets mined from supplementary tables of open-access papers
Resource: https://rummagene.com/

Genes (566):
ATP9A, EEIG2, SHROOM1, PTPDC1, NDC80, SORBS1, TESPA1, ATP10A, NLGN4X, DST, CNKSR3, ZNF518A, PLAGL1, PRICKLE2, FRY, MIS18BP1, AFAP1L2, CLMN, PNPLA7, CORO2A, CRPPA, SLC22A15, NPPB, ADGRD1, PPP6R3,
ACSL1, N4BP2L1, LTBP2, GAB1, SHROOM3, KIF13B, DOCK9, LRRTM4, MLLT3, LIPH, SETDB2, EFR3A, FIGN, IVNS1ABP, RAPGEF2, SULT1C3, FNIP2, GPI, MEOX2, NDST4, ATP10D, RCSD1, PDE7B, ABLIM3, PALM2AKAP2,
MAP4K3, CLYBL, CCN2, RAB8B, ITGB5, NPPA, AKAP6, ENOX2, SORT1, IL1RAPL1, TNRC6B, RAB11FIP3, MALRD1, ELP2, UBALD2, FCHO2, JARID2, ZDHHC21, PDGFC, NRK, GALNT7, HEG1, PRTG, CNBD1, WWC2,
LIN7A, STK39, YPEL1, DIO2, TPD52L1, PLB1, MCOLN2, MYO5B, ACTA1, PRKAG3, HERC1, STK17B, FAM117B, DTX4, ARHGAP24, PTPRM, SESN3, ZMAT1, ADAMTS5, INPP4A, MBOAT2, ADRA1B, ADAMTS8, NPAS3, ELF1,
COBLL1, EXT1, KLF12, FAM174B, LRCH1, DNAI3, TM7SF3, FBXO38, MAP2, OMD, ANXA5, AOPEP, APBB2, AKT3, GRB10, KBTBD12, FBXL20, NLGN4Y, SAMD5, MTUS1, C5, DOCK1, C2CD5, LRRC17, BICD1,
KLHL24, FOXN3, GAREM1, RNF150, PIK3CA, RHOBTB3, KLHL29, FOXO3, PTPN9, PCSK6, AUTS2, PLCB4, IGF1R, FNBP1, RETREG3, DOCK5, SPIN1, MTSS1, KCNMB4, PLA2R1, NBEA, WDFY2, PHACTR1, PTPN3, RPH3AL,
TPCN1, NAB1, HS3ST3A1, SMURF2, COL8A1, KAT2B, KIAA1549L, SGIP1, SEZ6L, SDK1, HS3ST3B1, PAM, POLA1, ZNF532, ROR1, FMO3, SP110, IRS1, SETX, ANKRD6, SLC9B1, CSNK1G3, JMY, EEF2K, MOB3B,
PLEKHA1, SMC6, DENND4C, NIN, CDK15, ZBTB20, ASAP2, RACGAP1, PGR, SYTL4, RUNX2, MAP3K5, PRR16, GNAI1, SUPT3H, GPM6B, MYO1D, PCOLCE2, CTBP2, KIF5C, SUSD4, FGD4, MACF1, ZNF704, WNK2,
ITGB8, ARHGAP18, KCTD9, CCDC28A, MTMR12, GPR137B, ARHGAP26, ANKRD28, SOS2, RIN2, PTPRG, KCNAB1, MAML3, CTDSPL, MAP3K4, ARHGAP21, MED13L, GREB1, GALNT13, RADIL, SLX4IP, SULT1C4, BTBD8, CRADD, ASCC3,
CDK8, ELAPOR2, RALGAPB, MB, NUBPL, KALRN, TFDP2, ARHGAP12, RFX3, HMGCLL1, DIPK1C, CCNG2, SMPX, KITLG, SLC41A2, NCOA3, SPOPL, DZANK1, ESYT2, COL4A3, PPM1B, NINL, CLMP, VASH1, ASPN,
NDE1, ZNF235, COLGALT2, AGPS, RABEP1, ZNF208, TCP11L2, ABHD2, MME, CENPC, TRIO, PTPRT, NEDD4, XPO1, SYT17, SOX8, BICRAL, RANBP17, STIM1, SESN1, NRXN3, ITGA10, ST8SIA4, ZNF263, PER1,
GOLIM4, SNCAIP, MEOX1, CYP19A1, FGF14, PLSCR4, COLEC12, FRZB, MAP3K3, SPIDR, HTR4, JAK1, GRAMD1C, DDX60, DAPK1, RMND5A, SORCS1, QPCT, AMOTL1, CERS6, GLI3, DDAH1, ZFHX3, IMPA1, ANKS1B,
BACH2, HEY1, ELP1, ARHGEF7, LAMB1, FCHSD2, MUSK, PPP1CB, RNF115, ZNF280D, CORIN, TJP1, MXI1, CARMIL1, PREX2, ANO1, RB1CC1, CHST7, P2RY1, CDKL1, SPATA9, FBXO42, ABLIM1, STK38, DCAF6,
ARHGAP22, RASAL2, MCOLN3, NCOA2, TMEM144, POC1B, RYR3, LDLRAD3, ZNF365, GATA6, SLC46A3, RNF144A, RORA, SLC7A2, CPEB3, BCL7A, SPRED2, CREB5, SFMBT2, TNIK, TBC1D1, PCMTD2, ATOSA, UACA, PTPN13,
SLC10A6, ADAM10, IRS2, MBNL3, DCDC2C, NREP, RPS6KA5, ETV5, RGL1, UBE2E2, TTC39B, EZH1, KCNQ3, EPHA3, VIPR2, MAMDC2, CMYA5, SH3RF3, DYNC2LI1, PDGFD, PDGFA, HS3ST1, CRACD, EVI5, PRKY,
WNT9A, EGFR, CFH, GNB5, LMO7, CADPS2, ATXN1, SLC43A1, KANK1, KCTD3, UTRN, ENOX1, HPS3, ITGA1, ZNF99, NAALADL2, GPCPD1, PEAK1, DGKH, REPS1, MOXD1, JAK2, EDNRA, HAPLN1, USP54,
FN1, ATP2C1, SLC44A1, PACSIN2, PLEKHH2, NCKAP5, PAG1, ATL1, CD99, NIBAN1, CRIM1, PIWIL4, CXCL13, DENND1A, RIMKLB, TPM1, CACNA1C, SULF1, SCN7A, BMP6, CCND3, MYO9A, EDIL3, CDH2, CEP290,
PDLIM1, ERGIC1, PLEKHA2, CCDC68, TNS3, TMEM50B, SYNPO2, CSRNP3, TSC22D3, ASAP1, TMEM123, KLF7, OSBPL6, RAPGEF5, ECHDC2, RND3, NHSL1, ZNF91, WDR41, EFHD1, ABO, ENTREP1, DCBLD2, CADM1, SLC25A45,
TENM4, SMAD7, BNIP3L, KLHL35, CCND1, TMEM178A, ARHGEF6, UNC13B, BTRC, ZNF438, PALLD, WIPI1, SMOC2, FAM13A, HYCC1, PDZD2, PHLDA1, F2R, DOCK11, SMCHD1, ENPP1, LRRC3B, PC, TGFB2, PRKCH,
TMEM132C, OGA, TBC1D32, SSX2IP, TMEM71, ARHGAP10, RFTN2, ZNF107, ARL15, POSTN, SHROOM4, SGMS1, FMNL2, SUB1, PDS5A, PLXDC2, IGFBP2, FNBP1L, SPINK13, CCDC171, TMEM131L, LDLRAD4, MAP4K5, CCDC7, GLIS1,
IQGAP2, THSD4, INPP5A, PRKX, PLXNA2, NLRP1, SRBD1, NAP1L1, CHN1, SLC15A2, SPATA18, COL4A4, NOX4, MAP1B, ZNF729, COL4A1, TMEM204, LRMDA, TBC1D9, REPS2, DERA, AGMO, CUL4B, BMP4, ICA1L,
DOK5, PTPRE, TULP4, GUCY1A2, ABCC5, PRKCE, ANKS1A, KDM3A, MFAP5, RASA2, AFF3, TTL, SEPTIN11, THBS4, MASP1, WASF2, COL6A6, PTPN21, JAZF1, ARHGEF26, PI16, RGCC, CPED1, FOXP1, LGR5,
HACE1, ELP4, CDK6, TIPARP, JCAD, CAMTA1, ZPLD1, FBXO32, GLT8D2, FAM111A, DGKB, TLL2, AKAP13, RNF130, NFATC2, SOX13

Gene list: PMC9528698-NIHMS1835045-supplement-Supp Table 21 8.xlsx-TTN control-Gene TTN
Study: PMC9528698
